# GOMF_OXIDOREDUCTASE_ACTIVITY_ACTING_ON_NAD_P_H_OXYGEN_AS_ACCEPTOR

Organism: Homo sapiens
Source: MSigDB 2026.2.Hs, GO molecular function

oxidoreductase activity, acting on NAD(P)H, oxygen as acceptor

Members (18):
- AIFM1 (apoptosis inducing factor mitochondria associated 1)
- CYB5R4 (cytochrome b5 reductase 4)
- CYBA (cytochrome b-245 alpha chain)
- CYBB (cytochrome b-245 beta chain)
- DUOX1 (dual oxidase 1)
- DUOX2 (dual oxidase 2)
- FMO5 (flavin containing dimethylaniline monoxygenase 5)
- KMO (kynurenine 3-monooxygenase)
- MICAL1 (microtubule associated monooxygenase, calponin and LIM domain containing 1)
- MICAL2 (microtubule associated monooxygenase, calponin and LIM domain containing 2)
- NCF1 (neutrophil cytosolic factor 1)
- NCF2 (neutrophil cytosolic factor 2)
- NOS3 (nitric oxide synthase 3)
- NOX1 (NADPH oxidase 1)
- NOX3 (NADPH oxidase 3)
- NOX4 (NADPH oxidase 4)
- NOX5 (NADPH oxidase 5)
- PYROXD1 (pyridine nucleotide-disulphide oxidoreductase domain 1)

Exact source: GO:0050664
